Mesenchymal progenitor cell, Kidney, Corticotroph tumor
Homo sapiens, CellMarker 2.0

Cell Ontology: CL:0000134
Papers: A human ACTH-secreting corticotroph tumoroid model: Novel Human ACTH-Secreting Tumor Cell in vitro Model. EBioMedicine 2021 (PMID 33773184)
Tissue: Kidney
Condition: Corticotroph tumor

Marker genes (5):
- COL1A2 (collagen type I alpha 2 chain): experiment (PMID 33773184)
- EPCAM (epithelial cell adhesion molecule): experiment (PMID 33773184)
- LHX3 (LIM homeobox 3): experiment (PMID 33773184)
- LY6H (lymphocyte antigen 6 family member H): experiment (PMID 33773184)
- VIM (vimentin): experiment (PMID 33773184)
